Organism: Escherichia coli K-12
Source: Gene Ontology annotations
Aspect: molecular function
Evidence codes: IBA biological aspect of ancestor; IDA direct assay; IEA electronic annotation

Genes annotated directly (9):
- cas1 (multifunctional nuclease Cas1): enables, IEA
- yhbQ (DNA damage response nuclease YhbQ): enables, IDA PMID:26774489
- recA (DNA recombination/repair protein RecA): enables, IBA
- uvrC (UvrABC excision nuclease subunit C): enables, IBA
- smrA: enables, IDA PMID:21276852; IBA
- rpsP (30S ribosomal subunit protein S16): enables, IDA PMID:8730873
- cho (excinuclease Cho): enables, IDA PMID:11818552; IBA
- ruvC (crossover junction endodeoxyribonuclease RuvC): enables, IEA
- recB (exodeoxyribonuclease V subunit RecB): enables, IDA PMID:16388588

Further genes annotated to more specific terms (25):
cas3 endA hsdR McrB-S mcrC mrr mutH mutM nei nfi nfo nth ralR rayT rpnA rpnB rpnC rpnE rusA sbcC sbcD uvrA uvrB vsr ygdG

GO term: DNA endonuclease activity
Catalysis of the cleavage of ester linkages within deoxyribonucleic acid by creating internal breaks.
Identifier: GO:0004520
Synonyms: endodeoxyribonuclease activity
Parent terms: is a endonuclease activity; is a DNA nuclease activity
Child terms with annotated genes: single-stranded DNA endonuclease activity (4); DNA-(apurinic or apyrimidinic site) endonuclease activity (4); excinuclease ABC activity (3); restriction endodeoxyribonuclease activity (4); DNA endonuclease activity, producing 5'-phosphomonoesters (7); DNA endonuclease activity, producing 3'-phosphomonoesters (3); T/G mismatch-specific endonuclease activity (2); flap endonuclease activity (2); double-stranded DNA endonuclease activity (7)
